Organism: Homo sapiens
Source: Enrichr library Reactome 2022
Set type: genes taking part in a curated pathway
Resource: https://reactome.org/download-data

Genes (56):
ARTN, ATM, BLM, BRCA1, BRCA2, CDK2, CDK4, H2AB1, H2AC14, H2AC19, H2AC20, H2AC4, H2AC6, H2AC7, H2AJ, H2AX, H2AZ1, H2AZ2, H2BC1, H2BC11, H2BC12, H2BC12L, H2BC13, H2BC14, H2BC15,
H2BC17, H2BC21, H2BC26, H2BC3, H2BC4, H2BC5, H2BC9, H3-3B, H3-4, H3C13, H3C7, H4C15, HID1, MLH1, MLH3, MND1, MRE11, MSH4, MSH5, POLR1A, POLR1B, PRDM9, PSMC3IP, RAD50, RAD51,
RAD51C, RBBP8, RPA3, SPO11, TEX15, TOP3A

Gene set: Meiotic Recombination R-HSA-912446
